Organism: Xenopus tropicalis
Source: Alliance of Genome Resources disease annotations
Evidence codes: IEA electronic annotation

Associated genes (1):
- slc25a36 (solute carrier family 25 (pyrimidine nucleotide carrier), member 36): implicated via orthology, IEA based on RIM2 (Sce), SLC25A36 (Hsa)

Disease: familial hyperinsulinemic hypoglycemia 8
A hyperinsulinemic hypoglycemia characterized by protein-related hypoglycemia and persistent mild hyperammonemia and that has material basis in homozygous mutation in the SLC25A36 gene on chromosome 3q23.
Identifier: DOID:0081328
Synonyms: HHF8
Parent terms: is a autosomal recessive disease; is a hyperinsulinemic hypoglycemia
